Organism: Bos taurus
Source: Gene Ontology annotations
Aspect: biological process
Evidence codes: IEA electronic annotation; ISS sequence or structural similarity

Genes annotated directly (2):
- NRP2 (neuropilin 2): involved in, IEA
- S100B (S100 calcium binding protein B): involved in, ISS; IEA

GO term: sympathetic neuron projection extension
Long distance growth of a single sympathetic neuron projection involved in cellular development. A neuron projection is a prolongation or process extending from a nerve cell, e.g. an axon or dendrite.
Identifier: GO:0097490
Synonyms: sympathetic neuron process extension; sympathetic neuron protrusion extension; sympathetic neuronal cell projection extension
Parent terms: is a neuron projection extension
